overactive bladder syndrome
Rattus norvegicus, Rat Genome Database disease ontology annotations

A bladder disease characterized by urinary urgency without urinary tract infection or obvious pathology, usually accompanied by urinary frequency and nocturia.

Identifier: DOID:0070355
Synonyms: OAB; overactive bladder; Overactive Detrusor; Overactive Detrusor Function; overactive urinary bladder; urgency-frequency syndrome
Parent terms: is a syndrome; is a bladder disease; is a Lower Urinary Tract Symptoms
Evidence codes: IDA direct assay; IEP expression pattern; IMP mutant phenotype; ISO sequence orthology

Genes annotated directly (13):
- Adcyap1 (adenylate cyclase activating polypeptide 1): ISO from CTD PMID:16322346
- Bdkrb1 (bradykinin receptor B1): IMP PMID:15576455
- Cd40lg (CD40 ligand): ISO PMID:19784793
- Crp (C-reactive protein): ISO PMID:21284020
- Edn1 (endothelin 1): ISO from CTD PMID:15371886
- Gja1 (gap junction protein, alpha 1): IEP PMID:17855776
- Gja5 (gap junction protein, alpha 5): IEP PMID:17855776
- Ngf (nerve growth factor): ISO from CTD PMID:16600756; ISO PMID:17050722; ISO PMID:21717507; 1 more | treatment, IDA PMID:21605172; IDA PMID:22473863
- Nqo1 (NAD(P)H quinone dehydrogenase 1): treatment, IEP PMID:28954467
- Nrg1 (neuregulin 1): treatment, IEP PMID:24152577
- Penk (proenkephalin): treatment, ISO PMID:23316929
- Trpa1 (transient receptor potential cation channel, subfamily A, member 1): IMP PMID:21367919; ISO from CTD PMID:21367919
- Trpv1 (transient receptor potential cation channel, subfamily V, member 1): treatment, IEP PMID:26627190
